Relations of Homo sapiens MDGA2 in curated interaction databases, through Pathway Commons

MDGA2 interacts with DDX39A (BioGRID) [PMID 32393512]; TRIM25 (BioGRID) [PMID 29117863].